GO term: negative regulation of macrophage apoptotic process
Species: Rattus norvegicus
Database: Gene Ontology annotations
Description: Any process that stops, prevents, or reduces the frequency, rate or extent of macrophage apoptotic process.
Identifier: GO:2000110
Parent terms: is a negative regulation of myeloid cell apoptotic process; is a negative regulation of leukocyte apoptotic process; is a regulation of macrophage apoptotic process
Regulates: negatively regulates macrophage apoptotic process
Aspect: biological process
Evidence codes: IDA direct assay; IMP mutant phenotype; ISO sequence orthology

Genes annotated directly (2):
- St6gal1 (ST6 beta-galactoside alpha-2,6-sialyltransferase 1): involved in, IDA PMID:21930713
- Ghsr (growth hormone secretagogue receptor): involved in, IMP PMID:25337654

Genes annotated directly: involved in, ISO (5):
- Ccl5 (C-C motif chemokine ligand 5)
- Ccr5 (C-C motif chemokine receptor 5)
- Mirlet7b (microRNA let-7b)
- Nod2 (nucleotide-binding oligomerization domain containing 2)
- Selenos (selenoprotein S)
